diabetogenic
Homo sapiens, Harmonizome dataset GeneRIF Biological Term Annotations

Set type: biological term
Association: gene-biological term associations from literature-supported statements describing functions of genes
Measurement: association by literature curation

Genes (17):
- ABCC8 (ATP binding cassette subfamily C member 8)
- BCAR1 (BCAR1 scaffold protein, Cas family member)
- CLEC16A (C-type lectin domain containing 16A)
- CRP (C-reactive protein)
- CTSG (cathepsin G)
- HLA-A (major histocompatibility complex, class I, A)
- IL1RN (interleukin 1 receptor antagonist)
- KCNJ11 (potassium inwardly rectifying channel subfamily J member 11)
- MS4A1 (membrane spanning 4-domains A1)
- PPP1R3A (protein phosphatase 1 regulatory subunit 3A)
- SERPINA12 (serpin family A member 12)
- SOD2 (superoxide dismutase 2)
- SPHK1 (sphingosine kinase 1)
- STK4 (serine/threonine kinase 4)
- TGFB1 (transforming growth factor beta 1)
- VPS13C (vacuolar protein sorting 13 homolog C)
- ZFP69 (ZFP69 zinc finger protein)
